microRNA set: GO0030137 copi coated vesicle
Species: Mus musculus
Database: miEAA, miRWalk GO mature

microRNAs (7):
- mmu-miR-149-5p
- mmu-miR-15a-5p
- mmu-miR-190a-5p
- mmu-miR-223-3p
- mmu-miR-30e-5p
- mmu-miR-34b-5p
- mmu-miR-541-5p
